# cataract 5 multiple types

Organism: Xenopus tropicalis
Source: Alliance of Genome Resources disease annotations
Evidence codes: IEA electronic annotation

A cataract that has material basis in heterozygous mutation in the gene that encodes heat-shock transcription factor-4 (HSF4) on chromosome 16q22.

Associated genes (1):
- hsf4 (heat shock transcription factor 4): implicated via orthology, IEA based on HSF4 (Hsa), Hsf4 (Mmu)

Identifier: DOID:0110255
Synonyms: CAM; Cataract, Marner Type; CTM; CTRCT5; early onset cataract; HSF4-RELATED DISORDER
Parent terms: is a autosomal dominant disease; is a cataract
